TFG (Homo sapiens): relations recorded in curated interaction databases

TFG interacts with AAR2 (BioGRID) [PMID 28515276]; ABI3BP (BioGRID) [PMID 26496610]; ACADVL (HPRD) [PMID 16212417]; ACTB (HPRD) [PMID 16212417]; ACTG1 (BioGRID/HPRD) [PMID 16212417, 35831314]; ACTG2 (HPRD) [PMID 16212417]; ACTMAP (IntAct/BioGRID) [PMID 32296183]; ACTN4 (HPRD) [PMID 16212417]; AGO2 (BioGRID) [PMID 25681748]; AGR2 (BioGRID) [PMID 30575818]; AHCY (IntAct) [PMID 28877994]; ALB (HPRD) [PMID 16212417]; ALK (IntAct/BioGRID) [PMID 35384245]; ANP32B (HPRD) [PMID 16212417]; ANXA1 (IntAct/BioGRID) [PMID 26496610]; ANXA11 (IntAct/BioGRID) [PMID 25416956, 25910212, 31515488]; APOA1 (IntAct) [PMID 33060197]; ARHGEF16 (IntAct/BioGRID) [PMID 25416956]; ARIH2 (BioGRID) [PMID 31253590]; ARL15 (IntAct/BioGRID/HPRD) [PMID 16169070]; ASB18 (BioGRID) [PMID 24337577]; ATP5PD (IntAct/BioGRID) [PMID 26496610]; ATP6V0A1 (IntAct/BioGRID) [PMID 26496610]; ATP6V1B2 (IntAct/BioGRID) [PMID 26496610]; ATXN3 (BioGRID) [PMID 30455355].
TFG interacts with AURKB (IntAct/BioGRID) [PMID 26496610]; BABAM1 (BioGRID) [PMID 22863883]; BABAM2 (BioGRID) [PMID 22863883]; BAP1 (BioGRID) [PMID 35446349]; BARD1 (BioGRID) [PMID 24981860]; BET1 (IntAct/BioGRID) [PMID 29568061]; BICC1 (IntAct/BioGRID) [PMID 26496610]; BIRC3 (BioGRID) [PMID 30948266]; BOLL (IntAct/BioGRID) [PMID 25416956, 32296183]; BPIFA1 (IntAct/BioGRID) [PMID 32296183]; BRCA1 (IntAct/BioGRID) [PMID 24981860, 26831064]; C14orf119 (BioGRID) [PMID 35271311]; C1QBP (HPRD) [PMID 16212417]; CAND1 (IntAct/BioGRID) [PMID 21145461]; CAPZB (BioGRID) [PMID 35271311]; CCNF (BioGRID) [PMID 36114006]; CCNH (BioGRID) [PMID 35831314]; CDH1 (HPRD) [PMID 16212417]; CDK5RAP2 (IntAct) [PMID 35709258]; CEP126 (IntAct/BioGRID/HPRD) [PMID 16169070]; CEP55 (IntAct/BioGRID) [PMID 25416956, 32296183]; CFTR (IntAct/BioGRID) [PMID 17110338, 35156780, 36012204]; CHMP1A (IntAct/BioGRID) [PMID 26496610]; CHMP1B (IntAct/BioGRID) [PMID 26496610]; CHMP2A (IntAct/BioGRID) [PMID 26496610].
TFG interacts with CHMP3 (IntAct/BioGRID) [PMID 26496610]; CHMP4A (IntAct/BioGRID) [PMID 26496610]; CHMP4B (IntAct/BioGRID) [PMID 26496610]; CHMP5 (IntAct/BioGRID) [PMID 26496610]; CLINT1 (IntAct/BioGRID) [PMID 26496610]; CLTA (IntAct/BioGRID) [PMID 26496610]; COPS5 (IntAct/BioGRID) [PMID 21145461]; COPS6 (IntAct/BioGRID) [PMID 21145461]; CRMP1 (IntAct/BioGRID/HPRD) [PMID 16169070]; CRTC1 (BioGRID) [PMID 33411856]; CRX (IntAct/BioGRID) [PMID 32296183]; CRYAB (IntAct/BioGRID) [PMID 28514442, 33961781]; CSTF2 (IntAct/BioGRID) [PMID 25416956, 32296183]; CTNNA1 (HPRD) [PMID 16212417]; CTNNB1 (HPRD) [PMID 16212417]; CTTN (IntAct) [PMID 28877994]; CUL1 (IntAct/BioGRID) [PMID 21145461]; CUL2 (IntAct/BioGRID) [PMID 21145461]; CUL3 (IntAct/BioGRID) [PMID 21145461]; CUL4A (IntAct/BioGRID) [PMID 21145461]; CUL4B (IntAct/BioGRID) [PMID 21145461]; CUL5 (IntAct/BioGRID) [PMID 21145461]; CUL7 (BioGRID) [PMID 24711643]; DAZAP2 (IntAct/BioGRID) [PMID 32296183]; DCUN1D1 (IntAct/BioGRID) [PMID 21145461].
TFG interacts with DGCR8 (IntAct/BioGRID) [PMID 26496610]; DPM3 (IntAct/BioGRID) [PMID 26496610]; DSG4 (IntAct/BioGRID) [PMID 26186194, 28514442, 33961781]; DUSP14 (IntAct/BioGRID) [PMID 26186194, 28514442, 33961781]; DVL3 (IntAct/BioGRID) [PMID 32296183]; DYNC1LI1 (BioGRID) [PMID 35831314]; EBAG9 (BioGRID) [PMID 34079125]; ECH1 (IntAct) [PMID 29426014]; ECI2 (IntAct) [PMID 29426014]; EFTUD2 (BioGRID) [PMID 28515276]; EGFR (IntAct/BioGRID) [PMID 35384245]; EHBP1L1 (BioGRID) [PMID 22863883]; EIF1AX (BioGRID) [PMID 26186194]; EPHA8 (IntAct/BioGRID) [PMID 35384245]; ERBB3 (IntAct/BioGRID) [PMID 35384245]; ERG28 (IntAct/BioGRID/HPRD) [PMID 16169070]; ERGIC1 (IntAct/BioGRID) [PMID 26496610]; EWSR1 (IntAct/BioGRID) [PMID 24999758, 25416956]; EYA2 (IntAct/BioGRID) [PMID 32296183]; FAM168A (IntAct/BioGRID) [PMID 32296183]; FBXL6 (IntAct/BioGRID) [PMID 26496610]; FBXO11 (BioGRID) [PMID 26186194]; FBXO32 (BioGRID) [PMID 33462405]; FEN1 (BioGRID) [PMID 26344197]; FGFR1 (IntAct/BioGRID) [PMID 35384245].
TFG interacts with FGFR4 (IntAct/BioGRID) [PMID 35384245]; FLOT2 (IntAct/BioGRID) [PMID 26496610]; FLT4 (IntAct/BioGRID) [PMID 35384245]; FMR1 (IntAct) [PMID 32525608]; FOXH1 (IntAct/BioGRID) [PMID 32296183]; FURIN (BioGRID) [PMID 34709727]; GABARAP (IntAct) [PMID 20562859]; GABARAPL1 (IntAct) [PMID 20562859]; GABARAPL2 (IntAct) [PMID 20562859]; GBP2 (IntAct/BioGRID/HPRD) [PMID 16169070]; GFRA1 (BioGRID) [PMID 35831314]; GPRASP1 (BioGRID/HPRD) [PMID 16169070]; GRB2 (IntAct/BioGRID) [PMID 18230642, 18624398, 19380743]; H2AC11 (IntAct/BioGRID) [PMID 26186194, 28514442]; H2AC13 (IntAct/BioGRID) [PMID 26186194, 28514442]; H2AC15 (IntAct/BioGRID) [PMID 26186194, 28514442]; H2AC16 (IntAct/BioGRID) [PMID 26186194, 28514442]; H2AC17 (IntAct/BioGRID) [PMID 26186194, 28514442]; HEPHL1 (IntAct/BioGRID) [PMID 26186194, 28514442, 33961781]; HGS (IntAct/BioGRID) [PMID 26871637, 32296183]; HIF1AN (IntAct) [PMID 29426014]; HNRNPCL1 (IntAct/BioGRID) [PMID 26186194, 28514442]; HNRNPF (IntAct/BioGRID) [PMID 25416956]; HSP90AA1 (HPRD) [PMID 16212417]; HSPA1A (HPRD) [PMID 16212417].
TFG interacts with HSPA1B (HPRD) [PMID 16212417]; HSPA4L (BioGRID) [PMID 35831314]; HSPA5 (IntAct/BioGRID/HPRD) [PMID 16212417, 24189400]; HSPA8 (BioGRID) [PMID 32687490]; HSPA9 (HPRD) [PMID 16212417]; HSPD1 (HPRD) [PMID 16212417]; HTT (IntAct) [PMID 32814053]; IFI16 (BioGRID) [PMID 25693804]; IFITM1 (BioGRID) [PMID 34709727]; IGHG1 (IntAct) [PMID 28514442]; INCA1 (IntAct/BioGRID) [PMID 32296183]; INTS11 (IntAct/BioGRID) [PMID 32296183]; IST1 (IntAct/BioGRID) [PMID 26496610]; ITFG1 (BioGRID) [PMID 25437307]; ITSN1 (IntAct/BioGRID) [PMID 26496610]; JMJD6 (IntAct) [PMID 24498420]; KHDC1 (BioGRID) [PMID 32296183]; KIF14 (BioGRID) [PMID 31586073]; KIF5B (BioGRID) [PMID 35831314]; KLHL13 (IntAct/BioGRID) [PMID 26496610]; KRT1 (HPRD) [PMID 16212417]; KRT18 (HPRD) [PMID 16212417]; KRT8 (HPRD) [PMID 16212417]; KRT9 (HPRD) [PMID 16212417]; KRTAP26-1 (IntAct/BioGRID) [PMID 32296183].
TFG interacts with LARP1 (BioGRID) [PMID 35831314]; LASP1 (IntAct/BioGRID) [PMID 32296183]; LENG8 (IntAct/BioGRID) [PMID 32296183]; LGALS9 (BioGRID) [PMID 31995728]; LIN28A (IntAct) [PMID 34816099]; LMNA (HPRD) [PMID 16212417]; LNPK (BioGRID) [PMID 27716508]; LRRC15 (IntAct/BioGRID) [PMID 26186194, 28514442, 33961781]; LRRK2 (IntAct) [PMID 31046837]; MAGED1 (IntAct/BioGRID) [PMID 21516116, 25416956, 32296183]; MAML2 (BioGRID) [PMID 33411856]; MAP1LC3A (IntAct) [PMID 20562859]; MAP1LC3B (IntAct) [PMID 20562859]; MAP3K3 (IntAct) [PMID 14743216]; MAPK13 (IntAct) [PMID 19135240]; MAPK1IP1L (IntAct/BioGRID) [PMID 25416956, 32296183]; MAPT (IntAct) [PMID 35063084]; MBD4 (IntAct/BioGRID) [PMID 24981860]; MCM2 (BioGRID) [PMID 25963833]; MCM3 (BioGRID) [PMID 35831314]; MED21 (HPRD) [PMID 11591653]; MED25 (IntAct/BioGRID) [PMID 32296183]; METTL27 (IntAct/BioGRID) [PMID 32296183]; MITD1 (IntAct/BioGRID) [PMID 26496610]; MSS51 (IntAct/BioGRID) [PMID 32296183].
TFG interacts with MTUS2 (IntAct/BioGRID) [PMID 26496610]; MUSK (IntAct/BioGRID) [PMID 35384245]; MYC (BioGRID) [PMID 35013218]; MYCN (BioGRID) [PMID 35013218]; MYOT (BioGRID) [PMID 21988832]; NAA10 (BioGRID) [PMID 35831314]; NADSYN1 (IntAct/BioGRID) [PMID 32296183]; NAPA (IntAct) [PMID 28877994]; NAPG (IntAct) [PMID 28877994]; NAT10 (IntAct/BioGRID) [PMID 26496610]; NCOA4 (IntAct/BioGRID) [PMID 26496610]; NEDD8 (IntAct/BioGRID) [PMID 21145461]; NEPRO (IntAct/BioGRID) [PMID 26496610]; NID2 (BioGRID) [PMID 32296183]; NIPBL (IntAct/BioGRID) [PMID 26496610]; NIPSNAP2 (HPRD) [PMID 16212417]; NR4A1 (BioGRID) [PMID 33087562]; NT5DC2 (BioGRID) [PMID 35831314]; NTRK1 (BioGRID) [PMID 25921289]; NTRK3 (IntAct/BioGRID) [PMID 35384245]; NUP35 (BioGRID) [PMID 32344865]; OGT (BioGRID) [PMID 32994395]; OXER1 (IntAct/BioGRID) [PMID 32296183]; PALM2AKAP2 (BioGRID) [PMID 22863883]; PDCD6 (BioGRID) [PMID 27716508].
TFG interacts with PDCD6IP (IntAct/BioGRID) [PMID 26496610]; PDHA1 (BioGRID) [PMID 35831314]; PEF1 (IntAct/BioGRID) [PMID 25416956, 32296183]; PFDN5 (IntAct/BioGRID) [PMID 32296183]; PHB1 (BioGRID) [PMID 27025967]; PHF20 (IntAct/BioGRID) [PMID 26496610]; PHGDH (IntAct) [PMID 28877994]; PIH1D1 (BioGRID) [PMID 28515276]; PIN1 (BioGRID) [PMID 16055720]; PIPOX (HPRD) [PMID 16212417]; PKP1 (BioGRID) [PMID 26186194, 33961781]; PLA2G10 (IntAct/BioGRID) [PMID 32296183]; PLBD2 (IntAct/BioGRID) [PMID 26496610]; PLEKHA4 (BioGRID) [PMID 31091453]; PLEKHA7 (IntAct) [PMID 28877994]; PLEKHG4 (IntAct/BioGRID) [PMID 32296183]; PLSCR1 (IntAct/BioGRID/HPRD) [PMID 16189514]; POLR2E (HPRD) [PMID 16212417]; POU2AF1 (IntAct/BioGRID) [PMID 32296183]; PPP1CA (BioGRID) [PMID 17683050]; PPP2R5A (BioGRID) [PMID 26186194, 28514442, 35831314]; PPT1 (BioGRID) [PMID 26217791]; PRKN (BioGRID) [PMID 35256949, 35509820]; PRMT1 (BioGRID) [PMID 34728620]; PRNP (IntAct/BioGRID) [PMID 29791485].
TFG interacts with PRR20A (BioGRID) [PMID 32296183]; PRR20B (BioGRID) [PMID 32296183]; PRR20C (BioGRID) [PMID 32296183]; PRR20D (IntAct/BioGRID) [PMID 32296183]; PRR20E (BioGRID) [PMID 32296183]; PRRC2B (BioGRID) [PMID 29395067]; PTPN6 (IntAct/HPRD) [PMID 15557341]; R3HDM2 (BioGRID) [PMID 29395067]; RAB11FIP1 (BioGRID) [PMID 35831314]; RAD21 (BioGRID) [PMID 22145905]; RAF1 (BioGRID) [PMID 36244648]; RANBP9 (BioGRID) [PMID 35833506]; RARS1 (IntAct/BioGRID) [PMID 26496610]; RBMX (BioGRID) [PMID 35831314]; RBPMS (IntAct/BioGRID) [PMID 25416956, 27107012]; RCAN2 (IntAct/BioGRID) [PMID 28514442]; RCL1 (IntAct/BioGRID) [PMID 26496610]; RGS2 (HPRD) [PMID 16169070]; RIPPLY2 (IntAct/BioGRID) [PMID 25416956]; RNF4 (IntAct/BioGRID) [PMID 32296183]; RPA2 (BioGRID) [PMID 35831314]; RPL10A (IntAct/BioGRID) [PMID 26496610]; RPL4 (IntAct/BioGRID) [PMID 26496610]; RPN1 (IntAct) [PMID 28877994]; RPRD1B (IntAct) [PMID 28877994].
TFG interacts with RPS20 (BioGRID) [PMID 35831314]; RPSA (IntAct) [PMID 28877994]; RRBP1 (IntAct) [PMID 28877994]; RSPRY1 (IntAct) [PMID 28877994]; S100A3 (IntAct/BioGRID) [PMID 26186194, 28514442, 33961781]; S100A7 (BioGRID) [PMID 26186194]; SAFB (IntAct) [PMID 28877994]; SAR1A (BioGRID) [PMID 35844135]; SAR1B (BioGRID) [PMID 35844135]; SAXO4 (IntAct/BioGRID) [PMID 32296183]; SCLY (IntAct/BioGRID) [PMID 26496610]; SDC4 (IntAct) [PMID 28877994]; SEC13 (IntAct/BioGRID) [PMID 26186194, 28514442, 28877994, 33961781]; SEC23A (IntAct) [PMID 28877994]; SEC23B (IntAct) [PMID 28877994]; SEC24A (IntAct/BioGRID) [PMID 25416956]; SEC24C (IntAct) [PMID 28877994]; SEC31A (IntAct/BioGRID) [PMID 26186194, 26496610, 28514442, 33961781]; SEH1L (IntAct) [PMID 28877994]; SELENBP1 (IntAct/BioGRID) [PMID 26186194, 28514442]; SEMA7A (IntAct) [PMID 28877994]; SEPHS1 (IntAct) [PMID 28877994]; SEPTIN2 (IntAct) [PMID 28877994]; SEPTIN7 (IntAct) [PMID 28877994]; SERPINH1 (IntAct) [PMID 28877994].
TFG interacts with SET (IntAct/HPRD) [PMID 16212417, 28877994]; SETD1A (IntAct) [PMID 28877994]; SF1 (IntAct) [PMID 28877994]; SF3A2 (IntAct/BioGRID) [PMID 32296183]; SF3B4 (IntAct/BioGRID) [PMID 32296183]; SFPQ (IntAct) [PMID 28877994]; SGF29 (IntAct) [PMID 28877994]; SGTA (IntAct) [PMID 28877994]; SH3GL1 (IntAct) [PMID 28877994]; SH3KBP1 (IntAct) [PMID 28877994]; SHKBP1 (IntAct) [PMID 28877994]; SIPA1L3 (IntAct) [PMID 28877994]; SLBP (IntAct) [PMID 28877994]; SMN1 (IntAct) [PMID 28877994]; SMN2 (IntAct) [PMID 28877994]; SMS (BioGRID) [PMID 35831314]; SMTN (IntAct) [PMID 28877994]; SMUG1 (IntAct/BioGRID) [PMID 32296183]; SNRNP70 (IntAct) [PMID 28877994]; SNW1 (IntAct) [PMID 28877994]; SNX3 (IntAct/BioGRID) [PMID 26496610]; SNX9 (IntAct) [PMID 28877994]; SORBS1 (IntAct) [PMID 28877994]; SORBS2 (IntAct) [PMID 28877994]; SPG21 (IntAct/BioGRID) [PMID 25416956, 32296183].
TFG interacts with SPINK5 (IntAct/BioGRID) [PMID 26186194, 28514442, 33961781]; SPINT1 (IntAct) [PMID 28877994]; SPMIP9 (IntAct/BioGRID) [PMID 32296183]; SPTAN1 (IntAct) [PMID 28877994]; SPTBN1 (IntAct) [PMID 28877994]; SQSTM1 (IntAct) [PMID 28877994]; SRC (IntAct) [PMID 28877994]; SRRM2 (IntAct) [PMID 28877994]; SRRT (IntAct) [PMID 28877994]; SS18L1 (IntAct) [PMID 27107012]; SSB (BioGRID) [PMID 35831314]; SSR1 (IntAct) [PMID 28877994]; STAT5B (BioGRID) [PMID 21988832]; STH (IntAct/BioGRID) [PMID 32296183]; STOML2 (IntAct) [PMID 28877994]; STON2 (IntAct) [PMID 28877994]; TBC1D17 (HPRD) [PMID 16169070]; TBK1 (BioGRID) [PMID 33411856]; TBX19 (IntAct/BioGRID) [PMID 32296183]; TDG (BioGRID) [PMID 35831314]; TGM2 (HPRD) [PMID 16212417]; TIPRL (BioGRID) [PMID 35831314]; TMEM17 (IntAct/BioGRID) [PMID 26638075]; TNIP2 (BioGRID) [PMID 27609421]; TNRC6C (BioGRID) [PMID 29395067].
TFG interacts with TOLLIP (BioGRID) [PMID 33545068]; TOM1 (BioGRID) [PMID 35831314]; TOP1MT (IntAct/BioGRID) [PMID 26496610]; TOP2A (IntAct/BioGRID) [PMID 26496610]; TRAF3 (IntAct/BioGRID) [PMID 22792062, 33411856, 34591642, 35091545]; TRAPPC9 (BioGRID) [PMID 35831314]; TRIM25 (BioGRID/HPRD) [PMID 11591653, 23810392]; TRIM67 (BioGRID) [PMID 36215168]; TRIM68 (BioGRID) [PMID 24999993]; TSG101 (IntAct/BioGRID) [PMID 19542561, 26496610]; TSSK2 (HPRD) [PMID 11591653]; UBAP2 (IntAct/BioGRID) [PMID 32296183]; UBE2I (BioGRID) [PMID 32296183]; UBE2M (BioGRID) [PMID 28581483]; UBQLN2 (BioGRID) [PMID 33277362]; UMAD1 (IntAct/BioGRID) [PMID 26496610]; UNK (BioGRID) [PMID 25737280]; URB1 (IntAct/BioGRID) [PMID 26496610]; USE1 (IntAct) [PMID 19369418]; VIRMA (BioGRID) [PMID 29507755]; VOPP1 (IntAct) [PMID 16169070]; VPS37C (IntAct/BioGRID) [PMID 25416956, 32296183]; VSIG8 (IntAct/BioGRID) [PMID 26186194, 28514442, 33961781]; WWOX (IntAct/BioGRID) [PMID 32296183]; XRCC5 (HPRD) [PMID 16212417].
TFG interacts with ZMYM5 (IntAct/BioGRID) [PMID 32296183]; ZNF34 (BioGRID) [PMID 32296183]; ZRANB1 (BioGRID) [PMID 35944360].